Gene set: Schizophrenia
Species: Homo sapiens
Database: Harmonizome dataset ClinVar Gene-Phenotype Associations 2025
Description: A major psychotic disorder characterized by abnormalities in the perception or expression of reality. It affects the cognitive and psychomotor functions. Common clinical signs and symptoms include delusions, hallucinations, disorganized thinking, and retreat from reality.. A severe emotional disorder of psychotic depth characteristically marked by a retreat from reality with delusion formation, HALLUCINATIONS, emotional disharmony, and regressive behavior. (Experimental Factor Ontology, EFO_0000692)
Link: http://www.omim.org/entry/615109
Set type: phenotype
Association: gene-phenotype associations by crowd-sourced curation
Measurement: genetic association by literature curation

Genes (14):
AKT1 ANKK1 COMT DRD2 DRD3 MC4R MECP2 MTHFR NRG1 PRODH SETD1A SHANK3 SLC1A1 TH
